# Blood expression cluster 5: Non-specific - Cell proliferation

Organism: Homo sapiens
Source: Human Protein Atlas

Genes (689):
PDE12, CEP57L1, ZNF654, FAM76A, CHAMP1, SINHCAF, TMED2, HPS4, PHF6, CD164, RBM45, ATAD2, CCM2, FANCG, SIKE1, RANBP6, TMEM63A, MTPAP, SMIM20, HNRNPA1L2, CASP2, NMD3, PGM3, USP30, KANSL3,
TMED4, DDB2, ZNF829, STAM, WASL, UQCC4, HAUS6, ZNF800, ARL6IP1, AK6, COMMD6, ZC3HC1, OGG1, YIPF5, SEC31A, ATXN2, NF1, SLC38A5, SPATS2L, MTHFSD, NFATC3, TMEM14B, UBL4A, SPTY2D1, GPHRA,
KBTBD4, EXOC2, MRPS31, WASHC3, JAK1, PHF8, TBC1D32, ZBTB6, SENP1, PTCD1, ZBTB1, ZCCHC9, SLC39A10, MAPK1IP1L, PPP4R3A, KANSL2, AGFG2, HEMK2, NUDCD2, TLK1, GNAI1, CHD9, LMAN1, SEC22B, TRIM59,
ETS1, NUP42, THAP3, KIAA1191, ATXN7L1, TP53I13, LAT, MOGS, SLC25A36, XNDC1N, ANGEL2, ZNF7, FXYD5, SLC35D1, AMBRA1, NBDY, FBXO22, ANKRD13D, CAAP1, HS6ST1, LIN52, VKORC1L1, CYB5B, RDX, BACC1,
OCIAD2, WDR44, RAD54L2, PIGU, MAGOH, DUT, NDUFA5, GOPC, SLC41A3, ENSG00000283201, GARS1, TCEAL8, WDR7, JMJD7, CYP3A5, FAM20B, KIF22, TDRKH, CHEK1, RBM6, THAP1, SETD6, CEP20, NUP160, NOL9,
NAP1L4, CD320, G3BP1, MRPL42, GPR65, PRRC1, HELZ, ACSF3, CHTOP, SLC33A1, SLC25A38, NRAS, ANAPC5, INTS7, TPP2, C16orf86, ATG4A, CENPQ, SNAPC5, EXT2, TMEM161B, TCAF2C, POC5, USO1, RSU1,
G3BP2, NOL11, MRPL53, ENSG00000268870, PELI3, TRIM27, CMTR1, TRAT1, COQ5, IL17RB, ADH5, XBP1, EXO1, FYTTD1, NIPAL3, CDC23, ZC3HAV1, THOC7, NDUFB9, N4BP2, TIMM44, ANKRA2, POLR2B, ACSL5, VAMP4,
LYRM2, CSKMT, PIAS3, DRG1, CELA1, SERPINH1, NDUFB4, MAP7D3, ENTPD3, GALK2, PMM1, ALG6, ATXN7L3B, NICN1, MRPL30, ARMCX3, PSMD12, STT3A, RBM34, UNC45A, IFI27L2, ZNF180, DENND4C, ANKRD40, GOLPH3L,
TTC38, GDPGP1, ABCF2-H2BK1, PTPN22, EBP, VMAC, CLASP2, ATE1, NLRP2, USP37, ZNF791, TTC4, SNRNP27, ODF2, PITRM1, MCEE, RWDD4, RPA1, COQ6, NUF2, EXOSC1, ELP6, COG6, MRPS22, DAD1,
EDEM1, TOGARAM2, GALT, BCL2L12, FLNB, MIS12, CDK17, ZRANB2, FKBP2, ZDHHC4, SMU1, RBBP9, PTPN7, PCSK7, GLS, TXNDC15, ZNF526, HNRNPH1, ALKBH4, EXOSC2, SGTB, ZNF79, MRPS11, STXBP4, RCL1,
TMEM116, SUPT16H, CMTR2, DAB1, INTS14, MRPL49, ERCC6L2, BUB1, BCL2L1, CCDC92, HOXB3, ARMCX6, S100A13, DNLZ, ZNF599, NFU1, ZNF816, TCTN3, TRDMT1, THADA, CNST, TCTN2, TNFAIP3, MDH1, CYTH1,
CEBPZOS, TM2D2, PPIL4, ZNF23, CCR5, MSTO1, KPNA2, ENSG00000276302, RETREG3, EOLA1, ZFP1, AP3M2, PGAM5, SMDT1, ZNF576, MCM4, ZFP30, ERCC3, MUC1, ILF2, ZC2HC1A, GLCCI1, DCLRE1A, ENSG00000283149, GOSR2,
SLC25A46, RBKS, TP53BP1, SLC30A6, C12orf57, IFT46, PIGK, TAF3, IFT43, LRRC40, PQBP1, RAB2B, CRY2, RNF139, IBTK, ZNF614, IRF3, NOL8, IBA57, PDIK1L, ING1, ELOC, HSPA13, WWP1, TMED10,
ERAP2, WDR48, ZUP1, ZBTB33, TSACC, RALGDS, ZBTB35, SLC25A25, ECI2, EXOSC9, IL2RA, MRPL48, CWC15, RBM10, C18orf54, NCAPG2, DHX15, SEC61G, SLC35A3, RNF125, STAG3, ORMDL1, RNF214, CSTF2, U2SURP,
ICAM2, ADNP, HINT1, VPS36, ENSG00000260342, PSMA5, SDR39U1, PPP6R3, PHC1, ERO1A, CILK1, IKZF2, DDB1, USP1, SRP19, HSP90AA1, SNAP47, NKRF, PSMD5, TMEM50B, SUV39H2, ZC3H18, ATPSCKMT, MTMR2, MSANTD7,
GCC2, HLTF, TTC39C, ZNF765, YARS1, TYW1, CENPL, TFDP1, ORC3, RRAGB, PRELID3B, METTL17, SLC30A7, ANKS1B, LSM14A, CLDND1, TRAPPC2, ZNF273, C10orf88, SMIM10L1, SCMH1, GSKIP, PLEKHA5, ABHD15, ZNF610,
HYOU1, MTRF1, NCK1, DIS3, FHL1, ASAH2B, FGFR1OP2, UBP1, DDX1, POP1, HSP90B1, TATDN1, OPTN, MESD, NEMP1, ARF6, THUMPD3, DNAJC9, DMAP1, PPP4R3B, MOSPD1, EFHC2, BTRC, NUP37, MZT1,
YBEY, ILKAP, TRRAP, TMEM245, SCYL3, MKKS, OSBP, TP53RK, KDM6A, KLHL20, ERCC5, BARD1, TMEM35B, PRPF38A, MANEA, PDE6B, RAD50, KDM4C, KCNAB1, ATP1B1, MSI2, CACYBP, CDK2, SMAD7, EIPR1,
GFPT1, GORASP2, CCDC66, RHNO1, METTL6, CBX3, DOCK10, ZNF177, GPBP1, C19orf53, DCTD, RBM41, DIDO1, DIMT1, SLC25A51, TBC1D4, PINLYP, KRIT1, EAF1, CEP57, ACP1, ZNF160, RBM12B, ZWILCH, COG5,
PEX11B, C12orf76, DPY19L1, KIFC1, CENPP, ERLEC1, MAN1A1, PLCD1, MPHOSPH9, FBXO34, SRSF11, ZNF624, WRAP53, PLRG1, ZNF12, KLF9, SMIM19, STAMBPL1, MRPL35, WDHD1, ZNF207, IFT74, FBXO45, PBX3, ISOC1,
ZNF578, TRIB2, PCGF6, TRMT10C, FAM149A, ILRUN, LEO1, KRTCAP2, NUDT21, CDV3, ARID2, MRPS2, IL11RA, CRIM1, GPR183, RFTN1, ZNF678, TSR2, ZNF649, S1PR1, CHCHD1, MBNL2, STRN3, TDP1, FAM24B,
CFAP298-TCP10L, SUGT1, MMS22L, CLCN3, TMEM128, LIN7C, MATR3, ZC3H4, BUB3, JMJD4, PPP2R5D, AIP, CDC27, RIOK1, ZNF583, NPM2, COX14, RFX7, ZBTB2, SPCS3, CIZ1, NUDT2, ELP3, THAP4, ENSG00000196826,
BCKDHB, OXCT1, PIGO, NPAT, UBE2Q2, MAPRE2, STK25, LRRC47, ARMC1, MED10, CENPK, CCDC25, RTL10, OXLD1, ZNF45, AMZ2, MRPL39, IFT80, CNOT9, MTNAP1, DEPDC1B, TBCE, BLM, NCAPH, MAPK13,
PCID2, CDC42SE2, HERC6, CUL2, ZNF17, SMYD3, STARD5, LNPK, CNOT10, AKAP1, ZNF304, PIGW, SSR2, CD99L2, RANGAP1, SNRNP200, LRR1, H2AC25, CSTF1, SMTNL1, ALG12, ST7, TRPT1, B4GALT4, PFKP,
ZNF627, PRR29, KIFAP3, VRK1, DNAJC15, TPGS2, R3HDM1, TSEN15, PTMA, AIRIM, CDC25B, KIF18A, ASB6, SRP54, ANKRD13C, PIBF1, PSMC5, USP36, PAAF1, DDIT4, TRIM35, COPS4, HMGN4, ZNF146, EIF4E,
SGK3, PPP3CB, TCAF2, CCDC14, PRKCQ, KCTD9, COG7, VGLL4, CALM1, GCNT4, KIF20B, KRABD4, FDXR, CNTROB, TRAF3IP3, PGM2L1, TM9SF3, CEP192, USP11, GART, COPS7B, PEX13, GCDH, YTHDF2, ZNF827,
CFAP20, BORA, FEN1, MRE11, MRPL9, TARS1, RAD18, SS18, SLC35B2, SMARCC1, NPRL2, LIME1, ITM2A, NDUFA12, ZMYM1, BET1, ANKRD46, ATP11B, ZNF512, TMEM181, RAD52, TMEM87A, DCAF5, UBR7, DNAJB9,
PPOX, CWC27, OGFOD1, TTLL1, SEMA4C, TXNL4A, HSD17B7, MANF, TTC13, PCYOX1, SOX30, MARCHF9, TTLL5, LDAF1
